RPF1
Saccharomyces cerevisiae, YeastEnrichr library PPI Hubs BioGRID 2018

Set type: interaction partners of the named gene

Genes (56):
BRX1, CCR4, CIC1, CRM1, DHH1, GIN4, GIS2, HAS1, HRK1, KAP114, KAP120, KAP95, LOC1, MAK11, MAK16, MAK21, MAK5, MMS22, MPT5, NMD5, NOC2, NOC4, NOG1, NOP15, NOP2,
NOP58, NOP7, NSA1, NUG1, ORC1, PKH3, PRP43, PUF6, RLP7, RPC82, RPF2, RPL16A, RPL20A, RPL4B, RPL5, RPL7A, RPL8B, RRP1, RRP15, RRP17, SBA1, SBP1, SPB1, SPB4, SRM1,
SSF1, TIF6, ULP2, URB2, VAM6, YTM1
